# Golgi membrane

Organism: Saccharomyces cerevisiae S288C
Source: Gene Ontology annotations
Aspect: cellular component
Evidence codes: EXP inferred from experiment; IBA biological aspect of ancestor; IDA direct assay; IEA electronic annotation; IGI genetic interaction; IMP mutant phenotype; IPI physical interaction; ISM sequence model; ISS sequence or structural similarity; NAS non-traceable author statement

The lipid bilayer surrounding any of the compartments of the Golgi apparatus.

Genes annotated directly (107):
- SSO1 (syntaxin): located in, NAS PMID:19064671
- COG1 (Golgi transport complex subunit COG1): located in, NAS PMID:15932880; IEA
- COY1 (CCAAT displacement transcription factor COY1): located in, IGI with GOS1 PMID:12429822; IDA PMID:31073031; IEA
- COG2 (Golgi transport complex subunit COG2): located in, NAS PMID:15932880; IEA
- YPR170W-B (uncharacterized protein): located in, NAS PMID:30910982
- VMA8 (H(+)-transporting V1 sector ATPase subunit D): located in, NAS PMID:30910982
- APM2 (Apm2p): located in, EXP PMID:26658609; IEA
- VPS30 (beclin 1): located in, NAS PMID:11157979
- TLG2 (t-SNARE syntaxin TLG2): located in, NAS PMID:9427746; NAS PMID:9565594
- MON2 (Mon2p): located in, EXP PMID:12052896; EXP PMID:16219684; EXP PMID:16301316; IEA
- YPT1 (Rab family GTPase YPT1): located in, IDA PMID:10747087; IEA
- SNC1 (SNAP receptor SNC1): located in, NAS PMID:12453154; NAS PMID:19064671; NAS PMID:7954793; NAS PMID:9427746
- VMA5 (H(+)-transporting V1 sector ATPase subunit C): located in, NAS PMID:30910982
- LST8 (TOR complex subunit LST8): located in, IDA PMID:12719473
- SPO20 (Spo20p): located in, NAS PMID:19064671
- GEA2 (Arf family guanine nucleotide exchange factor GEA2): located in, EXP PMID:14734650; IEA
- YND1 (apyrase): located in, IDA PMID:10551827
- COG7 (Golgi transport complex subunit COG7): located in, NAS PMID:15932880; IEA
- VMA9 (H(+)-transporting V0 sector ATPase subunit e): located in, NAS PMID:30910982
- PMR1 (Ca(2+)/Mn(2+)-transporting P-type ATPase PMR1): is active in, IBA | located in, IDA PMID:24124599; IDA PMID:9092527; IEA
- YIP1 (transporter YIP1): located in, IDA PMID:9724632; IEA
- ERV41 (Erv41p): is active in, IBA | located in, EXP PMID:10713261; IDA PMID:11157978; EXP PMID:11758914; IDA PMID:12426381; 2 more
- SSO2 (syntaxin): located in, NAS PMID:7954793
- OCH1 (initiation-specific alpha-1,6-mannosyltransferase): located in, EXP PMID:14676282; EXP PMID:15229219; EXP PMID:1628616; IEA
- ANY1 (Any1p): located in, EXP PMID:27811238; EXP PMID:28057802; IEA
- VPS45 (Vps45p): is active in, IBA | located in, IDA PMID:7720726
- GEF1 (Gef1p): located in, EXP PMID:9614122; IEA
- VMA16 (H(+)-transporting V0 sector ATPase subunit c''): located in, NAS PMID:30910982
- LCB4 (sphinganine kinase LCB4): located in, EXP PMID:12459470; IEA
- IPT1 (inositolphosphotransferase): located in, EXP PMID:14583628; IEA
- VPS38 (Vps38p): located in, NAS PMID:11157979
- TVP23 (Tvp23p): is active in, IBA | located in, IDA PMID:16107716; IEA
- LCB5 (sphinganine kinase LCB5): located in, EXP PMID:12493772; IEA
- VMA11 (H(+)-transporting V0 sector ATPase subunit c'): located in, NAS PMID:30910982
- VMA2 (H(+)-transporting V1 sector ATPase subunit B): located in, NAS PMID:30910982
- DSC3 (Dsc3p): located in, NAS PMID:25078903
- SYN8 (syntaxin): located in, NAS PMID:12453154
- KES1 (oxysterol-binding protein KES1): located in, IDA PMID:11916983; IEA
- TRX1 (thioredoxin TRX1): located in, EXP PMID:22984289; IEA
- EMP46 (Emp46p): is active in, IBA | located in, IDA PMID:12134087; IEA
- MNN4 (Mnn4p): located in, EXP PMID:30842360; IEA
- DSC2 (Dsc2p): located in, NAS PMID:25078903
- ATG9 (autophagy protein ATG9): located in, EXP PMID:17135291; IEA
- YKT6 (palmitoyltransferase YKT6): located in, NAS PMID:12453154
- PSD2 (phosphatidylserine decarboxylase 2): located in, EXP PMID:7890739; IEA
- TUL1 (ubiquitin-protein ligase TUL1): located in, EXP PMID:11788821; NAS PMID:25078903; IEA
- TOR1 (phosphatidylinositol kinase-related protein kinase TOR1): located in, IDA PMID:12719473
- VMA3 (H(+)-transporting V0 sector ATPase subunit c): located in, NAS PMID:30910982
- USO1 (Uso1p): located in, IDA PMID:17192843; IEA
- RUD3 (Rud3p): located in, IDA PMID:15504911
- COG8 (Golgi transport complex subunit COG8): located in, NAS PMID:15932880; IEA
- PEP12 (SNAP receptor PEP12): located in, NAS PMID:12453154
- SFT2 (Sft2p): located in, IDA PMID:10406798; IDA PMID:9725919; IEA
- GOT1 (Got1p): is active in, IBA | located in, IDA PMID:10406798; IEA
- SVP26 (Svp26p): is active in, IBA | located in, IDA PMID:16107716
- EMP47 (Emp47p): is active in, IBA | located in, IDA PMID:12857885; IEA
- YIF1 (protein transporter YIF1): is active in, IBA | located in, IDA PMID:10970842; EXP PMID:16107716; IEA
- VMA10 (H(+)-transporting V1 sector ATPase subunit G): located in, NAS PMID:30910982
- MIL1 (Mil1p): located in, EXP PMID:26658609; IEA
- SAC1 (phosphatidylinositol-3-phosphatase SAC1): located in, IDA PMID:15657391; IMP PMID:15657391; IDA PMID:8314848; IEA
- GVP36 (Gvp36p): located in, IDA PMID:16107716; IEA
- VPS34 (phosphatidylinositol 3-kinase VPS34): located in, NAS PMID:11157979
- COG4 (Golgi transport complex subunit COG4): located in, NAS PMID:15932880; ISS; IEA
- GMH1 (Gmh1p): is active in, IBA | located in, IDA PMID:12808035; IEA
- KEI1 (Kei1p): is active in, IBA | located in, IDA PMID:19726565; IEA
- MNN9 (mannosyltransferase complex subunit MNN9): located in, EXP PMID:9434768; IEA
- DOP1 (Dop1p): located in, EXP PMID:16219684; IDA PMID:16301316; IEA
- VMA4 (H(+)-transporting V1 sector ATPase subunit E): located in, NAS PMID:30910982
- AST1 (Ast1p): located in, EXP PMID:11739806; IEA
- VTI1 (v-SNARE protein VTI1): located in, NAS PMID:12453154; IDA PMID:9398683; NAS PMID:9427746; NAS PMID:9565594; 1 more
- SNC2 (SNAP receptor SNC2): located in, NAS PMID:12453154; NAS PMID:7954793; NAS PMID:9565594
- SYS1 (Sys1p): is active in, IBA | located in, IDA PMID:11726510; IEA
- RGP1 (Rgp1p): is active in, IBA | located in, IPI with RIC1 PMID:10990452
- NEO1 (aminophospholipid-translocating P4-type ATPase NEO1): located in, IDA PMID:12960419; EXP PMID:15314152; EXP PMID:31786280; EXP PMID:34645814; 1 more
- COG3 (Golgi transport complex subunit COG3): located in, NAS PMID:15932880; IEA
- VMA7 (H(+)-transporting V1 sector ATPase subunit F): located in, NAS PMID:30910982
- TLG1 (Tlg1p): located in, NAS PMID:12453154; NAS PMID:9427746; NAS PMID:9565594
- ANP1 (Anp1p): located in, EXP PMID:10713261; EXP PMID:9430634; EXP PMID:9434768; IEA
- GLD1 (Gld1p): located in, IEA; ISM PMID:29355480
- RIC1 (Ric1p): located in, IDA PMID:10990452; IEA
- TVP15 (Tvp15p): is active in, IBA | located in, IDA PMID:16107716; IEA
- UBX3 (clathrin-mediated endocytosis regulator UBX3): located in, NAS PMID:25078903
- EXP1 (Exp1p): located in, EXP PMID:28727280; IEA
- SYT1 (Arf family guanine nucleotide exchange factor SYT1): is active in, IBA | located in, IDA PMID:20841378
- COG6 (Golgi transport complex subunit COG6): located in, NAS PMID:15932880; IEA
- SEC9 (Sec9p): located in, NAS PMID:7954793
- ATX2 (Mn(2+) transporter ATX2): located in, IDA PMID:8887660; IEA
- YOP1 (Yop1p): located in, EXP PMID:11278413; IEA
- EMP24 (Emp24p): located in, EXP PMID:11560939; IEA
- STV1 (H(+)-transporting V0 sector ATPase subunit a): located in, EXP PMID:14562095; NAS PMID:30910982; EXP PMID:7514599; IEA
- SWH1 (oxysterol-binding protein related protein SWH1): located in, EXP PMID:11408574; IEA
- VPS15 (ubiquitin-binding serine/threonine protein kinase VPS15): located in, NAS PMID:11157979
- SEC14 (phosphatidylinositol/phosphatidylcholine transfer protein SEC14): located in, EXP PMID:1997207; IDA PMID:7816798; IEA
- SLY1 (syntaxin-binding protein): is active in, IBA | located in, IDA PMID:15372079
- VMA6 (H(+)-transporting V0 sector ATPase subunit d): located in, NAS PMID:30910982
- GRH1 (Grh1p): located in, IDA PMID:17261844
- VOA1 (Voa1p): located in, NAS PMID:30910982
- TVP38 (Tvp38p): is active in, IBA | located in, IDA PMID:16107716; IEA
- TVP18 (Tvp18p): is active in, IBA | located in, IDA PMID:16107716; IEA
- VMA1 (H(+)-transporting V1 sector ATPase subunit A): located in, NAS PMID:30910982
- FRQ1 (frequenin): located in, IDA PMID:17908202
- VAN1 (Van1p): located in, EXP PMID:9434768; IEA
- VMA13 (H(+)-transporting V1 sector ATPase subunit H): located in, NAS PMID:30910982
- ERV46 (retrograde cargo receptor ERV46): is active in, IBA | located in, IDA PMID:11157978; IDA PMID:12426381; IEA
- YOS1 (Yos1p): located in, IDA PMID:15659647; IPI with YIP1 PMID:15659647; IPI with YIF1 PMID:15659647; IEA
- COG5 (Golgi transport complex subunit COG5): located in, NAS PMID:15932880; ISS; IEA
- PIS1 (CDP-diacylglycerol--inositol 3-phosphatidyltransferase): located in, EXP PMID:8543066; IEA

Genes annotated directly: located in, IEA (57):
- SEC28 (coatomer subunit epsilon)
- TPO5 (Tpo5p)
- CCC1 (Ccc1p)
- YPT31 (Rab family GTPase YPT31)
- SAR1 (Arf family GTPase SAR1)
- YUR1 (mannosyltransferase YUR1)
- YIP4 (Yip4p)
- LPP1 (phosphatidate phosphatase LPP1)
- GCS1 (GTPase-activating protein GCS1)
- SNX3 (Snx3p)
- YIP3 (Yip3p)
- VPS5 (sorting nexin 1)
- MCD4 (mannose-ethanolamine phosphotransferase MCD4)
- KRE6 (beta-glucan synthesis-associated protein KRE6)
- COP1 (coatomer subunit alpha)
- SEC24 (COPII subunit SEC24)
- SFB3 (Sfb3p)
- SFT1 (Sft1p)
- ATG27 (Atg27p)
- KTR2 (mannosyltransferase KTR2)
- RET3 (coatomer subunit zeta)
- KRE2 (alpha-1,2-mannosyltransferase KRE2)
- SFB2 (COPII subunit SFB2)
- YPT32 (Rab family GTPase YPT32)
- EPT1 (bifunctional diacylglycerol cholinephosphotransferase/ethanolaminephosphotransferase)
- RBD2 (putative rhomboid protease RBD2)
- BET1 (Bet1p)
- RET2 (coatomer subunit delta)
- SEC26 (coatomer subunit beta)
- MNN2 (alpha-1,2-mannosyltransferase MNN2)
- ARV1 (sterol homeostasis protein ARV1)
- KTR1 (alpha-1,2-mannosyltransferase KTR1)
- SEC27 (coatomer subunit beta')
- GNT1 (glucose N-acetyltransferase)
- AKR1 (palmitoyltransferase AKR1)
- YOL107W (uncharacterized protein)
- HOC1 (alpha-1,6-mannosyltransferase)
- SED4 (GTPase-activating protein SED4)
- GLO3 (ADP-ribosylation factor GTPase-activating protein)
- ERV14 (cornichon family protein)
- GDA1 (guanosine diphosphatase)
- SEC23 (GTPase-activating protein SEC23)
- VPS74 (Vps74p)
- APL4 (AP-1 complex subunit gamma)
- ERV25 (Erv25p)
- GET1 (GET complex subunit GET1)
- IMH1 (Imh1p)
- MNN14 (Mnn14p)
- GET2 (GET complex subunit GET2)
- KSH1 (Ksh1p)
- PTM1 (Ptm1p)
- TRX2 (thioredoxin TRX2)
- TMN3 (Tmn3p)
- MNT3 (alpha-1,3-mannosyltransferase MNT3)
- MNN1 (alpha-1,3-mannosyltransferase MNN1)
- BOS1 (Bos1p)
- MNT2 (alpha-1,3-mannosyltransferase MNT2)

Genes annotated directly: is active in, IBA | located in, IEA (8):
- GOS1 (Gos1p)
- HVG1 (putative GDP-mannose transporter)
- RER1 (protein retrieval receptor)
- SEC21 (coatomer subunit gamma)
- SEC22 (SNAP receptor SEC22)
- SED5 (t-SNARE syntaxin)
- VRG4 (GDP-mannose transporter)
- YMD8 (Ymd8p)

Genes annotated directly: is active in, IBA (11):
- MNN11 (alpha-1,6-mannosyltransferase)
- PER1 (Per1p)
- SPS18 (Sps18p)
- SLY41 (Sly41p)
- HUT1 (UDP-galactose transporter HUT1)
- KEX2 (kexin KEX2)
- MNN10 (alpha-1,6-mannosyltransferase)
- SEC7 (Arf family guanine nucleotide exchange factor SEC7)
- YEA4 (Yea4p)
- UIP5 (Uip5p)
- YJL193W (uncharacterized protein)

Complexes and other annotated entities (16):
- Endosomal SNARE complex PEP12-VTI1-SYN8-SNC1: located in, NAS PMID:12453154
- Endosomal SNARE complex PEP12-VTI1-SYN8-SNC2: located in, NAS PMID:12453154
- Endosomal SNARE complex PEP12-VTI1-SYN8-YKT6: located in, NAS PMID:12453154
- Endosomal SNARE complex PEP12-VTI1-TLG1-SNC1: located in, NAS PMID:12453154
- Endosomal SNARE complex PEP12-VTI1-TLG1-SNC2: located in, NAS PMID:12453154
- Endosomal SNARE complex PEP12-VTI1-TLG1-YKT6: located in, NAS PMID:12453154
- Endosomal SNARE complex TLG2-VTI1-TLG1-SNC1: located in, NAS PMID:9427746
- Endosomal SNARE complex TLG2-VTI1-TLG1-SNC2: located in, NAS PMID:9565594
- ERV41-ERV46 retrograde receptor complex: located in, IDA PMID:12426381
- GRX6 iron-sulfur cluster assembly homodimer complex: located in, IDA PMID:18503006
- Phosphatidylinositol 3-kinase complex II: located in, NAS PMID:11157979
- TUL1 E3 ubiquitin ligase complex: located in, NAS PMID:25078903
- Vacuolar proton translocating ATPase complex, Golgi variant: located in, NAS PMID:30910982
- Vesicular SNARE complex SSO1-SPO20-SNC1: located in, NAS PMID:19064671
- Vesicular SNARE complex SSO2-SEC9-SNC1: located in, NAS PMID:7954793
- Vesicular SNARE complex SSO2-SEC9-SNC2: located in, NAS PMID:7954793

Further genes annotated to more specific terms (2):
- ALG13 (N-acetylglucosaminyldiphosphodolichol N-acetylglucosaminyltransferase catalytic subunit ALG13)
- ALG14 (N-acetylglucosaminyldiphosphodolichol N-acetylglucosaminyltransferase anchoring subunit ALG14)

Identifier: GO:0000139
Synonyms: Golgi apparatus membrane
Parent terms: is a bounding membrane of organelle; part of Golgi apparatus
Child terms with annotated genes: mannan polymerase complex (7); cytoplasmic side of Golgi membrane (2)
